Organism: Homo sapiens
Source: Harmonizome dataset ChEA Transcription Factor Binding Site Profiles (part 2 of 2)
Set type: transcription factor binding site profile
Association: gene-transcription factor binding site profile associations from low-throughput or high-throughput transcription factor functional studies
Measurement: association by data aggregation

Genes, continued:
FAT3, SOD1, CDO1, SPTY2D1, MCF2L, CD28, BASP1, NRBF2, UBE2U, PXN, CADM2, MPP4, PSMD7, ZBTB20, THADA, KCNAB1, ITGA11, UBXN2B, ARFGAP2, TRPC4, GARIN6, PWWP2B, MUCL1, GUCY2F, AMBP,
RNF34, SETMAR, COG2, TMC1, FAM153CP, LIPC, MMS22L, MMGT1, NBEA, AP3S1, ANAPC5, GATA1, STK31, MIR600HG, RPS6KA3, SNORA55, OPTC, CLIP4, ATP11A, LRRFIP1, MIR563, OSBPL9, SLCO2B1, LRP2BP, BTG1,
MS4A5, OPRM1, SI, TDRD6, TEX26, DGKH, TAF2, ACSL6, NECTIN3, CMAS, RFX8, PLCB4, AARSD1, STXBP5L, SCAMP1, TBPL2, PABPC4L, BMP6, TIPARP, SSX6P, ARHGAP20, SLC25A29, PRR3, KCNH1, ANKRD55,
NEFL, MRPL10, AMY1C, MIR1246, CFAP46, STPG2, BARHL2, ETS1, SPIN4, DONSON, DEFB1, CNOT6L, PTK2B, CUL9, SLC25A35, HTR1F, SPACA1, GABRA5, MSANTD1, PDE3B, ABTB2, GSR, SLC52A3, PHKB, PLCL2,
EFHB, BRMS1L, BOD1L2, FCAR, DNAI3, ASXL3, TTL, SH3TC1, TTC39B, NDUFS5, ASB1, HDGFL3, FXYD4, IGF2R, KDR, FAAH2, ZNRF4, BARX2, MDM4, HMHB1, CHST8, DPY19L2P2, CMKLR1, RAMP1, KIRREL1,
LAMB3, OARD1, ITGB1BP1, KLHL13, NNAT, GAS7, ITGB1, MINAR1, GPC5, SYT13, CLIC2, MYT1L, ZDHHC20, CDH5, COQ8A, SOX11, MAPRE2, RNF141, CFAP44, LPAR1, CCSER2, SOX4, GOLGA6B, DNAH10, OSMR,
TMSB4XP8, SIGLEC14, LOC100130264, FRMD1, RPRM, INPP4B, DCSTAMP, MTCL2, ITSN1, SLCO5A1, FBXO42, KLF17, SEMA5A, PTBP2, GSN, PRSS41, GRHL2, RASGRP3, RPL21, CEBPB, LINC02872, KCTD8, GFM1, TASOR, DUSP1,
GSTA4, ZC3H11A, EPHA6, ANGPTL2, HHIPL1, OXSM, NUP210, CTDSPL, MARVELD3, RYK, MUC5B, TXNDC9, DMXL1, PTGER4, SPATA19, CYSTM1, MIR181A1, SPOCD1, ZNRF3, KDM5A, MIR744, DPYSL2, FBXW2, MS4A6A, GC,
PPP2R5A, FLT3, EFR3A, SLC15A1, FOCAD, LOC441666, ZNF618, C2orf76, GRM5, VOPP1, MIR622, DIP2C-AS1, DDX53, REG3G, CHRAC1, PRRG4, C2orf15, EIF3H, AGT, SLC16A14, PLPP3, PLAC8L1, FES, PPP1R26, RELN,
ELOB, TNS3, DIP2B, SEMG1, CNTNAP5, MYCN, PTK2, ALDH2, PWRN2, ZFP42, SPOCK1, LOC153910, DNASE1, SETBP1, PRKAG3, SNORA84, PARD3B, MIR1275, EPB41L5, LDLRAD4, INSR, CPLANE1, SCAF11, TIMM22, GALNT17,
RANBP17, KBTBD12, AFAP1, CHRM3, UTP4, GLYATL2, PRDM1, HAO1, TNRC6B, PCID2, MEX3B, SPAG17, KCNRG, TRMT44, B4GALNT3, SNORA70B, UNC5A, HAUS3, METTL21A, MIR345, TOR1AIP2, TARDBP, CEP192, ARHGEF12, PRAG1,
SERPINA7, GALNT15, STK3, CFAP126, CUL2, FUNDC1, MYOZ1, SLC22A10, ZNF322, TET3, SLC25A13, MBIP, SESN3, CRIPTO3, FAM27E5, DIRAS2, PDC, POFUT1, IL36RN, PRSS58, PHF2, P2RY1, PPP2R5B, SLC14A1, CES5A,
IL22RA2, GAB2, SCG3, STARD8, LOC285768, PRKCB, CPXM2, DCTD, CAMKMT, A2M, ADGRA3, RCN2, PIP5K1A, TRIM45, MYSM1, PLAC1, SFXN2, PECAM1, FAM76B, SLC35F3, AHI1-DT, ACTRT1, FOXD2, DIO3, FAM181B,
TOM1L2, OPTN, NTPCR, LINC02694, RELL1, ACOX3, UBE2E2, CCDC9, EPHB6, ARFGEF2, STAM2, PRDM11, NCAM1, BRINP2, WDR11, DAPK1, ADAM22, SNORA72, CLDN23, PRICKLE2, CDK14, TEKT5, LDLRAD2, PNN, MRPS28,
TLCD5, SSTR4, TRAT1, MIR129-2, RGPD5, BROX, SLC6A15, AGO1, MIR573, KCNQ1OT1, ACO1, SLC22A2, MAP7D2, PI15, NLRP4, CD83, KCTD19, DNAH17, MRPL21, KLK5, FHDC1, RHOBTB2, ITIH6, ALG10B, USP12,
AZIN2, RBM25, MAP2K5, MIR153-2, GCC2, C1orf21, PTH2R, MTERF4, SLED1, PCDH7, TAFA5, MAGEF1, CD99L2, SLC1A1, DENND3, PSAPL1, MIR877, GSTM3, ASB18, OTOAP1, ATXN1L, E2F8, GEN1, TYW3, COL5A2,
WWOX, SUGP1, UGGT1, PDHB, DBX2, CA8, ANKH, EFCAB11, SPATA8, CAPZA1, DIPK2B, MIR34A, SLITRK5, PPP1R2, NRXN1, PRSS16, CDHR3, OPRD1, SCOC, GOT1, RAD23B, MUCL3, FMN2, MAN2B2, HERC2P4,
DUSP28, LOC100132831, RNF144B, TSPYL5, ARSL, EGFL6, ENDOG, SNX30, ADRA1A, KAT6B, IQSEC1, BHLHE41, MBP, LOXL2, GPR82, ATIC, TP53I11, FAM53A, CARMIL2, TENT4A, BUD13, ELAVL3, MGC12916, SLC6A2, GRK5,
SH2B2, PABIR3, PPIAL4C, RCHY1, CDC42EP3, FNDC3B, ZFPM2, RASGEF1B, NUDT10, PTCH1, DAG1, DHCR7, TNPO1, MITF, EPB41L4B, ERC1, CLCN3, EXOC5, NINL, PCDH20, KCTD12, LINC01587, ZNF573, MAGEA8, BSX,
CYP8B1, APC, GTF3C5, ESM1, ATF1, NHS, LRP8, DOCK6, FFAR3, GRB14, ROBO1, PBX3, HDHD2, MIR211, SSC5D, OSR2, FBXO4, KMT5B, TIMM8A, KCNIP1, GPAT3, IRS1, HEATR6, NDST3, FOXE1,
SORT1, RARS1, POU4F2, ASXL2, ZWINT, PDLIM3, MAGEC1, DPH6, TMEM109, FER1L6, CCNJ, KRABD4, MIR556, PCLAF, TLN2, ISX, MAST4, MTCL3, HLA-E, FN1, FLRT1, NYAP2, TSPYL4, KIF26A, CRTC3,
CDH2, MAPK8, YIPF6, CTSL, ANKRD30B, STMN2, RCOR3, FAM107B, CHRNA9, TACR3, TMEM47, WDR75, GNAI1, ACTN1, SESTD1, KHDRBS3, PENK, CWC22, ANO7, SLC6A17, NOTCH3, IL13RA2, JPH3, RPL22L1, FAM110A,
CCDC148, WARS2, MATCAP2, C1QTNF3, EDNRA, IQSEC2, TPTE2, FBXO36, GRAMD4, MUSK, MIR488, SMAD1, EPC2, LHX5, SLC25A21, MLLT1, POLR3H, GBP5, LINC00173, AGAP4, COL12A1, MTHFD2L, CETN1, RAPGEF4, RAPGEF2,
GLYATL1, LINC02914, R3HDM4, SLC4A7, LOC283914, PLEKHJ1, CTNNA2, XPO6, GALNT14, PYDC2, KCNIP4-IT1, VAX1, SLC1A5, RPS26P11, RBPMS, HACE1, PEPD, LPCAT1, BPIFA4P, MIR1469, EXOC8, SIX1, SEL1L3, SHROOM4, SERPINA12,
SCP2D1, PSMG4, LOC146481, CLC, C12orf75, CDH4, MKRN3, B3GNT7, MIR100, PEX5, GNAL, PPFIBP2, MACF1, PTPN1, ARL5B, LHFPL1, SPG21, LOC441204, ARMH1, SCRN3, MX2, AACS, GHR, GREM2, SOX2-OT,
ANGPTL1, ATOH1, ATG4B, ATP8A1, GPR141, PTPRG, HRH2, ZBTB9, SLC37A2, BIRC7, MON2, CTDSPL2, MBD2, LOC284632, RALA, LOC339568, KIF2B, NUP58, TAS1R2, LOC644936, ZC3HC1, CALR3, PCDH18, MAX, IFT52,
ERP29, RNY4, INTS6L, UBE2E1, LECT2, NBPF14, SYNDIG1, ZNF34, RBM45, ROR1, EIF4G3, PRPS1, KLF7, ARSJ, IRX4, SLC11A2, PITX2, EEF1D, RNU6ATAC, HMGA2, VPS35L, ACTG2, TBC1D8B, UBE3C, KDM7A,
ADGRA1, ALK, ITPR1, ZNF880, DPH5, RLIM, CSTF2, ZNF461, SNORA26, BBS5, SOX1, AIMP1, IRF8, CDYL, LRRC17, MIR2053, TSGA13, SH2D4B, SIPA1L3, LRR1, GRPR, APOH, SNORD96B, EPB41L1, B3GAT1,
GRHL1, F9, ZFYVE28, LMO1, AKAP14, GPC4, SLCO6A1, LRRC37A2, SPATA2, VAMP3, RTN1, SVIP, XAGE3, TOM1L1, ELFN1, CARD6, TSTD1, RAB3IP, OSTN, KRTAP5-4, METTL16, TNFRSF10B, RASEF, NFXL1, REV1,
ABCB5, HNRNPLL, OR8S1, MIR646HG, LRIG1, CHRFAM7A, DUSP10, ZNF804A, ANKS1B, CLINT1, DMRTB1, VPS8, MGC45800, MAGEB2, GATA5, RFX3, MATN3, GPHB5, CYRIA, CDH7, RALGAPA2, RIT2, RTF2, NPVF, ADAM23,
OTOS, APCDD1, PHC2, MCFD2, CBX4, FRY, ZNF680, RCAN2, AQP9, ZBTB18, WDR25, HGC6.3, CHRNA2, WDR72, GSAP, MAML3, ANKRD26P1, SLC39A10, SPATA16, USP10, CAMKK2, LNPEP, CSF2, FNBP1L, ANKRD10,
OR4D9, WDR44, MIR221, RNF2, GTF2H1, RXRA, SLC35B2, NYX, BTBD3, EIF3B, RAB11A, REG1A, PREP, MIR491, DIS3L, MKX, MID1IP1, SOX3, SUN1, TCP11, GRB10, OGFOD2, RUNX1, PRKCE, TPO,
ARHGEF18, SORBS2, BLTP3B, NPTX2, SPSB1, SHTN1, EVL, DNM1L, NPR3, SLC46A3, MISP, CTNNA1, NUDT11, GRM1, FBXO38, DDB1, HPSE, SRD5A1P1, FAM184B, OCA2, G0S2, CETN4P, FAR2, FEM1B, SAMD4A,
SHOX2, NAF1, HOPX, LNPK, SLTM, SNRPF, NDST1, SF3A3, ANKDD1A, MED20, ETS2, B4GALT3, TRPA1, EPHA4, MTDH, HULC, SLC5A7, GJB5, TLE4, MIR125B2, SATB1, GSG1L, RNASEH2B, BCL7B, NOAZFP,
ST8SIA1, EDA, CDYL2, KANK2, LLPH, GLUD2, ZDHHC8BP, ARHGEF9, KCNN3, TFCP2, MIR1182, LINC01565, ARHGEF3, PCDH19, CAPN13, OTOF, SOX6, HOXD3, RBM47, PAPSS1, PAGE1, TRH, SNX19, SFTA1P, CACNA1E,
NEK7, ARHGEF10L, NT5C1A, MORF4, ABCF1, GRAMD2B, MOCS3, ZNF516, CTNNBIP1, PPP1R7, TRIM42, KLF2, ANKRD6, AP3M2, CWH43, LOC401242, SLC4A3, SYCP2, EXT1, ASCL4, RPTOR, APOL3, PRDM15, SAMD5, C5orf15,
MNX1, GPR63, BBS9, IGSF9B, SERPINA5, SEMA4F, MTRFR, OCIAD1, EIF4EBP2, SPHK1, IFI27L1, SPRY2, DIAPH2, SULF1, LOC641746, UCN3, ETV1, CLK4, SRPK3, GALC, RND3, ABCB10, BAG3, ENO1, CD9,
DPM1, EPCIP, KRT72, SOD2, RXRG, SLC7A3, BORCS5, ACBD3, FLJ42393, MC4R, PRKX, PITPNA, FBXO2, RBFOX3, FMNL3, LOC730101, PPP1R2C, FGF9, KLK4, MLLT3, SHISA2, F3, F13A1, MAP9, PKHD1,
KRTAP5-5, MIR532, MPDZ, TMEM200A, SRC, HSF2, CDH18, LRIG3, MRPS9, CNKSR3, KCNF1, ESPNL, FOXQ1, CBLN4, LRRFIP2, LSM6, ZCWPW2, RNF113B, ZBTB46, LARP4B, SYNE2, ESR1, TMEM59L, LRRC3B, CASK,
RNF216, LINC00242, GLCCI1, CFAP144P1, DUSP6, S100PBP, TNFAIP3, NUAK1, HERC6, CLVS1, SRGAP1, GRIK3, ADAMTSL2, INTS4P1, MAP4K3, RBSN, DRD5, RAB2A, MRGPRX1, SNX14, TMEM51, TP53TG1, PRDM10, GAB1, SPINK2,
FAM167A, ARPC3, DRD1, NMD3, PIGY, POU2AF2, NGEF, EIF5B, PDE8B, POU3F1, ABCB9, PLXNA2, PJA2, CEP350, PAQR8, TOX2, GYPC, ROPN1, MSN, CACNA1C, YEATS4, CPM, SLC38A2, SPATA6L, ESR2,
AVPR1A, SLC47A1, MPPE1, BFSP1, LOC389033, PLEKHH3, PRO0611, TRIM39, CXCL12, KIF20B, MARCKS, NPTX1, PSMG1, NPHP3-AS1, PRAMEF19, STING1, FBXW7, ARRDC5, HHLA2, SLC9A5, PALLD, TUBA1C, HYKK, FGF14, DDX27,
PKDCC, LZTS1, KIF14, MBD5, GBX1, CTBP1-DT, WDFY4, ISG20, TMEM177, KLHL36, TRIB1, LAPTM4A, EMCN, LINC02870, SRGAP3, TMEM59, TOP6BL, SCIMP, TLE1, ASAP1, DTYMK, MYOM3, STIM2, TMEM63B, PFKP,
SLAMF6, RMP64, TMEM169, CD93, TRAM1L1, FAM47B, OPRK1, LRFN5, EPB41, PPP2R1B, IL1R1, SQOR, MYRIP, RTL9, FGF3, BABAM1, ADARB2, SYT2, FGD4, C9orf43, TMEM202, NDUFA5, ADGRF1, OTOL1, ST6GALNAC3,
ASCC3, FLJ36000, SENP7, STAT4, SLCO1B1, LOC553137, ATP6AP1L, ENPP4, OR8D2, MUC6, SST, FAM110B, HPF1, OSBPL7, RAB40C, TCHHL1, KIAA0087, HELQ, SBK2, RFC3, CCDC61, DSCAML1, BANP, HSP90B3P, C1QTNF7,
CDCA2, PSMB6, SERINC2, MTSS1, MAN1C1, UNC93B1, STXBP5, ADGRL3, TMPRSS2, SLC20A1, GRIP1, PDE11A, MECP2, FERD3L, LOC100130987, ALKAL2, PCAT4, RAP2A, FBXO9, SMARCA1, LOC90246, DYNLRB2, LINC00523, MAGEC2, ACTL7B,
RTL6, LOXHD1, RCOR2, CEP128, MIR651, HAT1, YAF2, APBB2, LOC401127, TTF2, USP38, CYP4A22, ADCK1, TFAP2B, MEDAG, EEF1AKMT2, OTOP1, CCM2, GSE1, SNHG4, CXCR4, FAM185A, SPMIP9, UNC5B, NDUFB4,
ATP11C, SRBD1, MAD2L1, ROCK1, TMPRSS4, MYB, AGTPBP1, PEX7, TANK, DGKG, GPR32, TBC1D1, EPYC, TAF8, PRKD1, PLD5, DIRC1, WDR48, POMC, PLK2, TMEM18, SACS, SLC30A2, SAMD13, HELT,
MAL2, HAS2-AS1, TBL1X, DMAC1, PTPRK, USP36, TSPAN33, PSG6, KLF4, BMP3, KLB, CIBAR2, PSG7, CHM, COLEC10, CTSB, ZNF121, SPRED2, BTBD9, SDHA, CRISP3, BICD1, TRIO, LAMA1, GPR52,
P3H2, NAP1L1, TUBB2B, LONRF1, MRE11, ORC6, TPRG1, HPS3, PPIEL, RASL10B, OR6X1, MANF, ANKRD46, DNAJB6, MIR448, GATB, A4GALT, TLR6, CACNA2D3, IFT88, SRR, HAS2, HAR1B, NPBWR1, DPP10,
ZNF469, COQ6, TMEM132C, KRTAP20-3, NDC1, IGF1R, DCAF12L2, COL22A1, LINC00051, HTR3B, FGFRL1, SOAT1, SULF2, PNLIPRP1, SSBP3, TBCEL, PELP1, LOC100190940, NAB1, CLASP2, UBE2NL, SPANXN3, SLC25A31, OPN5, ACAA1,
LCORL, DCC, MYH10, TFAP2A, ABCD3, ITPK1, PHEX, USP14, RAN, SDHAP3, PTHLH, GABRG3, PPIA, SF3A1, LONRF3, NRP1, NRIP1, SH3D19, MISO1, MOG, FAM157A, KLRD1, DEFB126, PSORS1C2, LAG3,
LOC256880, LGALS13, LIFR, NHSL2, GPR176, LHFPL6, C11orf24, ENTREP2, NELL2, GATD3, MRPS18C, SLIT2, ANKMY1, CTNND2, CETN3, PDE6B, AEBP2, ZNF275, RHPN1-AS1, APOD, C16orf89, CLPTM1, STARD3NL, NWD1, VEGFA,
TRPC5, ALG13, ZIC3, HNMT, CCDC7, NOP58, KIF2C, PTGIS, MAT2B, FSTL1, DRAM1, GPR101, FDCSP, CCL24, KBTBD11, ACMSD, FBXO34, TMX3, DNAJC1, HIVEP2, STAP2, LONRF2, HMX1, NEO1, MRM2,
SCARA3, ATXN1, LPCAT4, IYD, MBL2, GUCY2D, LRRC27, ARHGAP26, MIR1243, LRRTM1, EFNA5, LOC100126784, TMCO5A, QNG1, SERPINE2, NAA11, DMRTA1, LINC00244, SEMA3F, LOC286238, DPYSL3, MACIR, CLIC5, NKX6-2, IL1R2,
NDRG1, LRP12, DCAF4L2, CENPE, ADAMTS3, MARCO, CSNK1A1L, NT5M, ZNF267, TSSK1B, CARD8, TMEM63A, GEMIN4, ALOX5AP, RNF150, FA2H, KDM5B, VAT1L, PHF8, LINC02915, CMC2, SLC22A3, TNFSF14, SLC10A2, LOC285692,
ATP6V1G3, TSPAN18, SALL4, CDK8, EIF4E, CLDN17, CDPF1, PRAMEF14, DLL1, UFM1, FBXL12, OXGR1, GAR1, MLYCD, TTPAL, ITGA9, ACSBG2, HAUS7, IRX3, MED13L, CHURC1, RANBP10, RUMY2, SGK1, TRERF1,
NOSTRIN, SORCS3, UTP23, STK17B, MTX3, RPSA2, OSBPL5, JADE1, PCNX2, KAZN, TRABD2A, MIR555, TNFRSF21, PLD6, EEA1, MGAT5B, NXN, UBL3, NSMCE4A, GPR20, THNSL1, TAF1A, KLHL6, ZP4, CCDC28A,
PAX3, B4GALT5, MROH7, PRMT6, MIR661, KDM8, TRMT61B, ANO1, RRP7A, COL4A5, ZNF184, SENP1, AUTS2, PER3P1, ERICH6, SAYSD1, PDSS2, LAMA2, CEBPG, SLC25A36, PLGLB1, ZNF607, YPEL5, FBXO28, HSP90AB2P,
PCSK5, INIP, CD14, ZNF630, MICAL2, NKAIN2, MYLK, CCN2, SLC36A2, ADCY7, KCNS2, MTUS2, ANAPC4, NUP205, CENPW, UGT8, SLC12A7, PARD3, ZNF423, ZC3H12A, SULT1C4, TCF7L1, HS6ST1, PLEKHG7, AGPAT5,
HSD11B1, ZBTB16, MEF2A, SYT10, MAU2, LGALS3BP, LOC375196, SLC25A26, ADARB2-AS1, CYSLTR2, FADD, ZFAND6, CT45A3, TMC7, LINC00323, RBM24, CT83, NDUFB1, ST8SIA5, ASTN1, IBSP, SEPSECS, LNX1, PRR5L, SLC6A3,
SEC16B, RIN2, CDIN1, ZCCHC14, CEP135, KLF14, AGR2, PTPRD, ZFP64, SYT12, ECSCR, CDC42, ASAH1, TRIP4, BPY2B, CCIN, F11, IFNAR1, SLC38A8, LILRP2, KYNU, LRRC28, SHROOM2, HECA, PIK3CG,
CDH13, GUCY1A2, NME4, UBE2J1, TMED10P1, RXFP1, NPPC, TMEM131L, DEUP1, RGS12, PNMA2, ZBTB47, YWHAZ, KLK9, MIR218-2, LCLAT1, PACSIN3, PHYHD1, FH, SLC24A3, SPRY1, RFPL4B, USP46, UBXN7, DAAM1,
TRAP1, C1orf94, CDKN2C, LDLRAD1, TLR3, CDH11, RNASE12, RPL13P5, LPP, CLCN4, FNBP1, NDUFS4, KCMF1, TC2N, SRPRB, KDM2A, LOC285074, ZNF143, DPY19L2, ALOX12P2, SLC27A6, CEP89, ZNF204P, GLI3, RRN3P2,
ALG8, ABRA, TGIF2LX, SLC9A6, GRID2, PWWP3B, PRR18, DLG1, CDC7, PSMC4, HHIP, CCDC66, HELLS, FABP2, LINC00473, SLAMF1, TREML5P, DIP2C, ZNF595, SLITRK1, HIPK2, KITLG, C15orf61, WNT4, EIPR1,
LOC100271832, TBC1D14, SIGMAR1, ZNF716, STXBP3, PSD3, BCL2L14, FYN, SCUBE3, BABAM2, TSHB, PODXL, ATOH8, DCLK1, MCM3, IKBKB, ZNF407, MIR137, AMPD3, TBXAS1, PHF6, STT3B

Gene set: RUNX2-22187159-PCA-HUMAN
Study: PMID:22187159
